Organism: Mus musculus
Source: miEAA, GO Annotations indirect mature

microRNAs (5):
mmu-miR-362-5p, mmu-miR-5116, mmu-miR-743b-3p, mmu-miR-301b-3p, mmu-miR-743a-3p

microRNA set: protein maturation by [4Fe-4S] cluster transfer (GO:0106035)
